Anemia
Homo sapiens, miEAA, HMDD precursor

microRNAs (4):
hsa-mir-34a, hsa-mir-144, hsa-mir-151a, hsa-mir-26b
